Gene set: Congenintal Dyserythropoeitic Anemia
Species: Homo sapiens
Database: Harmonizome dataset DisGeNET Gene-Disease Associations
Link: https://www.disgenet.org/browser/0/1/0/C1306589
Set type: disease
Association: gene-disease associations curated from genetic association studies
Measurement: genetic association by data aggregation from genome-wide association and other genetic association studies

Genes (36):
AICDA, APP, AQP1, CAD, CBX5, CD44, CD47, CDA, CDAN1, CDIN1, CDKN2A, CDKN2C, COX8A, ERFE, G6PD, GANC, GATA1, GDF15, HAMP, HFE, KIF23, KLF1, LMAN1, LPIN2, MAN2A1,
MCFD2, MGAT2, MINDY4, PARP1, RPS19, SEC23A, SEC23B, SLC2A1, SLC4A1, TFRC, TSPYL2
